NONHSAG049166
Homo sapiens, miEAA, NPInter mature

microRNAs (10):
hsa-miR-382-5p hsa-miR-495-3p hsa-miR-1197 hsa-miR-199a-5p hsa-miR-5688 hsa-miR-192-3p hsa-miR-199b-5p hsa-miR-149-3p hsa-miR-3129-5p hsa-miR-215-5p
